Organism: Homo sapiens
Source: MSigDB 2026.2.Hs, BioCarta pathways

Members (6):
MAPK1, ESR1, EP300, CREBBP, MAPK3, PELP1

Gene list: BIOCARTA_PELP1_PATHWAY
Pelp1 Modulation of Estrogen Receptor Activity
